# TPCK

Organism: Homo sapiens
Source: Harmonizome dataset DGIdb Drug Targets 2026
Set type: drug
Association: protein-drug associations by data aggregation and curation
Measurement: association by data aggregation

Genes (18):
THPO, NPSR1, RGS4, TARDBP, HIF1A, USP1, HPGD, ATXN2, ATAD5, ALDH1A1, CYP2C9, TP53, CYP2C19, GMNN, VDR, CYP1A2, NFE2L2, CYP3A4

Link: https://dgidb.org/results?searchType=drug&searchTerms=TPCK
